# fosphenytoin pharmacokinetics pathway

Organism: Rattus norvegicus
Source: Rat Genome Database Pathway Ontology annotations
Evidence codes: ISO sequence orthology

The pathway of processing - absorption, distribution, metabolism or elimination - of fosphenytoin, a prodrug used for the treatment of epilepsy. Genetic variations can result in changes in the availability of the drug.

Genes annotated directly: ISO from SMPDB (4):
Snta1, Scn5a, Sntb1, Sntb2

Identifier: PW:0002297
Parent terms: is a fosphenytoin drug pathway
